# autosomal dominant intellectual developmental disorder 68

Organism: Danio rerio
Source: Alliance of Genome Resources disease annotations
Evidence codes: IEA electronic annotation

An autosomal dominant intellectual developmental disorder characterized by developmental delay/intellectual disability, primary autosomal recessive microcephaly, poor growth, feeding difficulties, and dysmorphic features that has material basis in heterozygous mutation in the KMT2B gene on chromosome 19q13.

Associated genes (2):
- kmt2ba (lysine methyltransferase 2Ba): implicated via orthology, IEA based on KMT2B (Hsa)
- kmt2bb (lysine methyltransferase 2Bb): implicated via orthology, IEA based on KMT2B (Hsa)

Identifier: DOID:0061041
Synonyms: autosomal dominant mental retardation 68; MRD68
Parent terms: is a autosomal dominant intellectual developmental disorder
